Jensen DISEASES Experimental 2025
Organism: Homo sapiens
Source: Enrichr
Each entry lists genes associated with a disease.

OSSIFICATION OF THE POSTERIOR LONGITUDINAL LIGAMENT OF SPINE: CCDC91, CDC5L, EIF3H, HAO1, RSPO2, EIF3E, SUPT3H
INTEGUMENTARY SYSTEM BENIGN NEOPLASM: MAFF, TMEM184B, MTAP, BAIAP2L2, PICK1, SLC16A8, PLA2G6
REACTIVE CUTANEOUS FIBROUS LESION: PRTG, PRR23A, FOXL2NB, NEDD4, MRPS22, FOXL2, PRR23C, PRR23B
GRANULOMATOSIS WITH POLYANGIITIS: SEMA6A, COL11A2, COMMD10, HLA-DPA1, HLA-DPB1, HLA-DOA
AUTOIMMUNE DISEASE OF BLOOD: SEMA6A, COL11A2, COMMD10, HLA-DPA1, HLA-DPB1, HLA-DOA
GASTRIC CARDIA CARCINOMA: TTC33, PTGER4, RPL37, CARD6, PRKAA1
OBSTRUCTIVE SLEEP APNEA: FTO, CD164, RPGRIP1L, IZUMO1R, MRE11, GPR83, PPIL6
INTESTINAL OBSTRUCTION: CT83, RNF17, SLC26A9, SLC6A14, ATP12A, CTSE, PM20D1, RAB7B
SENSORY SYSTEM CANCER: SLC6A18, TERT, KCNK13, TDP1, CLPTM1L, EFCAB11, SLC6A3
EXFOLIATION SYNDROME: STOML1, TBC1D21, CACNA1A, LOXL1, PML
LOW TENSION GLAUCOMA: MTAP, CDKN2A, CDKN2B, DMRTA1, ZFPM2, LRP12
SKIN BENIGN NEOPLASM: MAFF, TMEM184B, MTAP, BAIAP2L2, PICK1, SLC16A8, PLA2G6
DEGENERATIVE MYOPIA: MTBP, MIPEP, SNTB1, VIPR2, ZEB2, QTMAN, C1QTNF9B
LIMITED SCLERODERMA: SCHIP1, FLNB, ABHD6, IL12A, DNASE1L3
PHACOGENIC GLAUCOMA: STOML1, TBC1D21, CACNA1A, LOXL1, PML
MALE BREAST CANCER: RAD51B, TOX3, CCND1, SYNE1, CCDC170, ESR1
PEMPHIGUS VULGARIS: HLA-DRB5, UBASH3B, HLA-DOB, HLA-DQA2, HLA-DQA1, HLA-DQB2, HLA-DRB1
RETINAL DETACHMENT: MTNR1B, FAM135B, GRM5, KCNK9, COL22A1, FAT3, TYR
CONDUCT DISORDER: MTNR1B, PGAP2, STIM1, C1QTNF7, FAT3, RHOG, CC2D2A
REFRACTIVE ERROR: MTBP, MIPEP, SNTB1, VIPR2, ZEB2, QTMAN, C1QTNF9B
SUBSTANCE ABUSE: CATSPERT, CASP8, FLACC1, STRADB, ADGRL2, NSG2, TRAK2
UVEAL MELANOMA: SLC6A18, TERT, KCNK13, TDP1, CLPTM1L, EFCAB11, SLC6A3
CARDIA CANCER: TTC33, PTGER4, RPL37, CARD6, PRKAA1
COCAINE ABUSE: CATSPERT, CASP8, FLACC1, STRADB, ADGRL2, NSG2, TRAK2
OCULAR CANCER: SLC6A18, TERT, KCNK13, TDP1, CLPTM1L, EFCAB11, SLC6A3
IRIS DISEASE: STOML1, TBC1D21, CACNA1A, LOXL1, PML
UVEAL CANCER: SLC6A18, TERT, KCNK13, TDP1, CLPTM1L, EFCAB11, SLC6A3
SLEEP APNEA: FTO, CD164, RPGRIP1L, IZUMO1R, MRE11, GPR83, PPIL6
DOID:2939: HLA-DRB5, HLA-DQA2, HLA-DQA1, HLA-DQB2, HLA-DRB1
DOID:9357: ISYNA1, LRRC25, GDF15, ELL, PGPEP1, SSBP4, LSM4
MYOPIA: MTBP, MIPEP, SNTB1, VIPR2, ZEB2, QTMAN, C1QTNF9B
ILEUS: CT83, RNF17, SLC26A9, SLC6A14, ATP12A, CTSE, PM20D1, RAB7B
